M14.70
Homo sapiens, BloodGen3 blood transcription modules

Module aggregate: A26
Method: co-expression across 16 blood transcriptome conditions

Genes (15):
- ATOX1 (antioxidant 1 copper chaperone)
- CTSC (cathepsin C)
- PRELID1 (PRELI domain containing 1)
- SCNM1 (sodium channel modifier 1)
- KDELR2 (KDEL endoplasmic reticulum protein retention receptor 2)
- ISY1 (ISY1 spliceosome associated protein)
- TIPARP (TCDD inducible poly(ADP-ribose) polymerase)
- STYXL1 (serine/threonine/tyrosine interacting like 1)
- TAF12 (TATA-box binding protein associated factor 12)
- NUDT3 (nudix hydrolase 3)
- DUS2 (dihydrouridine synthase 2)
- TMEM167A (transmembrane protein 167A)
- MTMR14 (myotubularin related protein 14)
- NAIF1 (nuclear apoptosis inducing factor 1)
- GCC1 (GRIP and coiled-coil domain containing 1)
